Organism: Rattus norvegicus
Source: Gene Ontology annotations
Aspect: biological process
Evidence codes: IEA electronic annotation; ISO sequence orthology

Genes annotated directly (1):
- Igfbp5 (insulin-like growth factor binding protein 5): involved in, IEA; ISO

Further genes annotated to more specific terms (15):
Twist1, Hdac7, Fgf8, Sox15, Usp19, Bdnf, Nras, Sirt2, Fgf3, Luc7l1, Ybx3, Tsc22d3, Bmp4, Lef1, Tgfb1

GO term: negative regulation of muscle tissue development
Any process that stops, prevents or reduces the frequency, rate or extent of muscle tissue development.
Identifier: GO:1901862
Synonyms: down regulation of muscle tissue development; down-regulation of muscle tissue development; downregulation of muscle tissue development
Parent terms: is a negative regulation of developmental process; is a regulation of muscle tissue development
Regulates: negatively regulates muscle tissue development
Child terms with annotated genes: negative regulation of striated muscle tissue development (15)
